Organism: Saccharomyces cerevisiae S288C
Source: Alliance of Genome Resources disease annotations
Evidence codes: IEA electronic annotation

Associated genes (1):
- IPL1 (aurora kinase): implicated via orthology, IEA based on AURKC (Hsa)

Disease: spermatogenic failure 5
A spermatogenic failure that is characterized by autosomal recessive inheritance of large-headed, multiflagellar, polyploid spermatozoa that has material basis in mutation in the AURKC gene on chromosome 19q13.
Identifier: DOID:0070183
Synonyms: Infertility associated with multi-tailed spermatozoa and excessive deoxyribonucleic acid; infertility associated with multi-tailed spermatozoa and excessive DNA; infertility associated with multitailed spermatozoa and excessive DNA; macrocephalic sperm head syndrome; male infertility due to macrozoospermia; male infertility with large-headed, multiflagellar, polyploid spermatozoa
Parent terms: is a autosomal recessive disease; is a spermatogenic failure
